Organism: Homo sapiens
Source: DGIdb

Targets (7):
- GLP1R (glucagon like peptide 1 receptor): DTC
- GMNN (geminin DNA replication inhibitor): DTC
- MAPT (microtubule associated protein tau): DTC
- NFE2L2 (NFE2 like bZIP transcription factor 2): DTC
- SENP6 (SUMO specific peptidase 6): DTC
- SENP7 (SUMO specific peptidase 7): DTC
- SENP8 (SUMO peptidase family member, NEDD8 specific): DTC

Compound: DIHYDROXANTHOHUMOL
